# hydrolase activity, hydrolyzing n-glycosyl compounds

Organism: Homo sapiens
Source: Harmonizome dataset GO Molecular Function Annotations
Set type: molecular function
Association: gene-molecular function associations from curated gene annotations
Measurement: association by literature curation

Catalysis of the hydrolysis of any N-glycosyl bond. (Gene Ontology, GO_0016799)

Genes (22):
- MBD4 (methyl-CpG binding domain 4, DNA glycosylase)
- ART5 (ADP-ribosyltransferase 5)
- RPS3 (ribosomal protein S3)
- BST1 (bone marrow stromal cell antigen 1)
- NEIL3 (nei like DNA glycosylase 3)
- CD38 (CD38 molecule)
- ADPRHL1 (ADP-ribosylhydrolase like 1)
- MPG (N-methylpurine DNA glycosylase)
- MAN2A1 (mannosidase alpha class 2A member 1)
- TDG (thymine DNA glycosylase)
- APEX1 (apurinic/apyrimidinic endodeoxyribonuclease 1)
- UNG (uracil DNA glycosylase)
- ADPRH (ADP-ribosylarginine hydrolase)
- DNPH1 (2'-deoxynucleoside 5'-phosphate N-hydrolase 1)
- NTHL1 (nth like DNA glycosylase 1)
- OGG1 (8-oxoguanine DNA glycosylase)
- CCNO (cyclin O)
- NEIL2 (nei like DNA glycosylase 2)
- PCNA (proliferating cell nuclear antigen)
- SMUG1 (single-strand-selective monofunctional uracil-DNA glycosylase 1)
- NEIL1 (nei like DNA glycosylase 1)
- MAN2A2 (mannosidase alpha class 2A member 2)

Link: http://amigo.geneontology.org/amigo/term/GO:0016799
